# isocitrate lyase activity

Organism: Candida tropicalis MYA-3404
Source: Gene Ontology annotations
Aspect: molecular function
Evidence codes: IEA electronic annotation

Catalysis of the reaction: isocitrate = glyoxylate + succinate.

Genes annotated directly (1):
- ICL1 (isocitrate lyase 1): enables, IEA

Identifier: GO:0004451
Parent terms: is a oxo-acid-lyase activity
